Set: orchestrated
Species: Homo sapiens
Database: Harmonizome dataset GeneRIF Biological Term Annotations
Set type: biological term
Association: gene-biological term associations from literature-supported statements describing functions of genes
Measurement: association by literature curation

Genes (33):
- MYH9 (myosin heavy chain 9)
- KLF15 (KLF transcription factor 15)
- FCGR3A (Fc gamma receptor IIIa)
- ASH1L (ASH1 like histone lysine methyltransferase)
- EIF4G1 (eukaryotic translation initiation factor 4 gamma 1)
- KIF2C (kinesin family member 2C)
- MAFB (MAF bZIP transcription factor B)
- TGFB2 (transforming growth factor beta 2)
- GP1BB (glycoprotein Ib platelet subunit beta)
- LTB4R (leukotriene B4 receptor)
- IL6 (interleukin 6)
- MTUS2 (microtubule associated scaffold protein 2)
- PMAIP1 (phorbol-12-myristate-13-acetate-induced protein 1)
- FOXM1 (forkhead box M1)
- AR (androgen receptor)
- MAPK14 (mitogen-activated protein kinase 14)
- IGF1R (insulin like growth factor 1 receptor)
- AURKA (aurora kinase A)
- PPARGC1B (PPARG coactivator 1 beta)
- TP53 (tumor protein p53)
- RNF8 (ring finger protein 8)
- MKNK1 (MAPK interacting serine/threonine kinase 1)
- GATA3 (GATA binding protein 3)
- PITX2 (paired like homeodomain 2)
- PRKCA (protein kinase C alpha)
- MYC (MYC proto-oncogene, bHLH transcription factor)
- CAPRIN2 (caprin family member 2)
- AHSG (alpha 2-HS glycoprotein)
- TLR9 (toll like receptor 9)
- NFKB1 (nuclear factor kappa B subunit 1)
- ADIPOQ (adiponectin, C1Q and collagen domain containing)
- MIR601 (microRNA 601)
- HIF1A (hypoxia inducible factor 1 subunit alpha)
